Gene list: head ganglion(WBbt:0005135)
Species: Caenorhabditis elegans
Database: WormEnrichr library Anatomic Associations WormBase 2018
Set type: genes associated with an anatomical structure

Genes (53):
acy-1, adt-1, cah-1, clh-2, clk-2, daf-1, daf-14, daf-4, daf-5, dyn-1, egl-44, F59G1.4, fozi-1, gly-12, gly-13, golg-2, hda-1, hid-1, kin-29, let-70, let-765, lin-10, mek-1, mfb-1, nep-21,
nhr-50, nhr-66, nhr-84, nhr-91, nhx-5, nlp-1, paqr-2, pkc-1, pmk-2, ptp-2, qui-1, ric-19, rsbp-1, sam-10, sel-2, shk-1, skn-1, sng-1, snrp-200, sta-1, tba-1, unc-53, unc-69, unc-7, vab-2,
vps-35, vrk-1, ZK643.5
